ZNF329 (zinc finger protein 329)
Homo sapiens, ChEA3 tissue library, pancreas

Content: genes co-expressed with the factor in samples of this tissue

Co-expressed genes (300):
LIN7C, MIB1, ZYG11B, RIMBP3C, ZBTB10, EXOC8, ZNF813, ZNF543, ZNF776, ARHGAP5, ZDBF2, HAPSTR1, RGPD8, PPP4R2, FAM169A, PALS2, DYRK1A, TULP4, RGS22, MSANTD4, ZNF451, SMU1, ZNF844, ZNF772, KLHL11,
PCDHAC1, ZZZ3, MATCAP2, CAND1, EPB41L5, ZNF525, ZNF570, ZNF229, DNAJC3, PGM3, NBAS, EAF1, ZNF24, RAB33B, ADGRV1, UBE3A, SEC22C, MIER3, TOR1AIP2, SDE2, H4C16, POMK, ZNF197, MAP3K4, BIRC6,
ZNF483, MATR3, DNAJB14, BTBD3, SLC39A9, ZNF627, RANBP6, DMXL1, IBTK, AVL9, RLIM, ZNF439, SAMD8, ZNF639, COPB1, ZNF548, NECAP1, WNK3, EIF4A2, DNAL1, ZFYVE9, ZNF460, ARPP19, PAFAH1B2, HFM1,
EIF4B, ZIK1, ZNF28, UFM1, ZNF468, TMEM106B, NAA30, FEM1B, CDC42, SMAD4, CDS2, EIF2AK3, NEU1, HECTD1, IFT70A, HSPA13, FAM171B, ACOX1, HBS1L, CYP51A1, SAR1B, ULK4, SLC25A51, ATRNL1, CTD-2554C21.2,
SELENOI, PANK3, H4C5, TMEM132D, ZBED6, ZRANB1, ATP6V1A, KBTBD4, BMPR1A, FNIP1, FOCAD, RP11-497H16.5, RPP14, SETMAR, MAPK6, ZNF426, SENP5, KCNB2, SMAD5, SLC9D1, RANBP2, PLCG2, VWC2L, TOGARAM1, LEMD3,
NAP1L3, ZNF140, PEG3, CACUL1, ZNF134, NDUFS1, SSR3, CAPN7, RRAGD, LARP1B, SECISBP2L, RETREG3, FAM135B, ZNF304, PCDH17, ZNF805, NAPG, ZNF518B, ECPAS, FBXL5, COX18, RAB21, ZNF568, ZDHHC17, BAG5,
SPCS3, TMEM232, DCAF16, ZNF264, RIMS2, ZNF675, ZNF549, GPRASP2, ZNF778, IRGQ, SLC30A9, DOP1A, RALGAPA1, TP53BP1, COG3, STXBP5L, ZNF136, GPBP1, EML5, ANKEF1, ZNF484, RNF139, ARMH4, RNF152, CLASP2,
FBXO21, RNF180, GXYLT1P3, PNMA8A, ZNF124, SACK1F, CAMK2D, HIPK3, UGGT2, DNAJC14, SLC71A1, UBR1, PNPLA8, ZNF557, TNPO1, EVI5, AMFR, ZNF717, TMED2, PPM1K, CDC5L, KATNAL1, PRMT9, GOLM2, LPGAT1,
SLC7A14, CSNK1G1, DYNC1I1, ZFAND4, ZNF263, CCDC149, NRXN1, DDX6, PTAR1, GCC1, MOAP1, SCAMP1, KANSL1L, BTBD8, SUCO, GFPT1, DNAJC10, CDC42EP3P1, FAM204A, SPART, SYDE2, NRSN1, USP46, ZNF551, ELF2,
LNPK, SAR1A, THUMPD3, SLC33A1, C9orf72, TIPARP, ZNF678, ZSCAN2, INPP5F, ARL1, USP38, RASGEF1B, THAP9, FEM1A, RP11-1280N14.3, AZIN1, SLC25A46, BCLAF1, ZNF559, PCDHAC2, ASCC3, PPEF2, ZNF418, ASB4, SKIC3,
ZNF555, MAGT1, ARMCX5, SVOP, MGA, SPAST, RAB3GAP1, SNX13, ZNF510, TRPM7, APPL1, MRPL42, MARCHF7, ZSCAN29, H2BC8, PRKCE, ANO5, RO60, HACD3, TXNDC15, CEP97, SERINC1, TMED7, ZBTB41, PEX13,
PDE12, PRKAR1A, SP4, SPATA7, NEK4, SYP, PRXL2C, ATF6, ASNSD1, MID2, ELMOD2, KAT14, TMEM167A, FREM3, ARHGAP12, ENPP4, SLC9A7, MCFD2, SLC8A1, POLR2B, CIPC, PSEN2, NXPE3, DHX40, NALCN
